dynein complex
Drosophila melanogaster, Gene Ontology annotations

Any of several large complexes that contain two or three dynein heavy chains and several light chains, and have microtubule motor activity.

Identifier: GO:0030286
Parent terms: is a microtubule associated complex; is a catalytic complex
Child terms with annotated genes: axonemal dynein complex (23); cytoplasmic dynein complex (30)
Aspect: cellular component
Evidence codes: IBA biological aspect of ancestor; IDA direct assay; IEA electronic annotation; IPI physical interaction; ISS sequence or structural similarity

Genes annotated directly (5):
- ctp (cut up): part of, IDA PMID:17551010; IEA
- Dhc64C (Dynein heavy chain 64C): part of, IPI with Dlic PMID:18758452; IEA
- Dlc90F (Dynein light chain 90F): part of, IDA PMID:17551010
- Dlic (Dynein light intermediate chain): part of, IPI with Dhc64C PMID:18758452
- Lis-1 (Lissencephaly-1): part of, IDA PMID:16107559; IEA

Genes annotated directly: part of, IEA (12):
btv, Cdlc2, CG8407, CG9068, Dhc1, Dhc36C, Dhc62B, Dnah3, kl-2, kl-3, kl-5, sac

Genes annotated directly: part of, IEA; IBA (4):
CG3339, Dhc16F, Dhc93AB, Dhc98D

Genes annotated directly: part of, ISS (5):
CG5359, robl22E, CG7276, robl62A, robl37BC

Further genes annotated to more specific terms (32):
CG10859, CG15701, CG13202, sw, Sdic2, CG14763, CG9313, Sdic3, Dnai2, CG31275, CG10822, SdicC, CG10510, Dnali1, Sdic4, ODA-Dnal1, robls54B, CG16837, Sdic1, CG3769, SdicB, CG10958, CG10834, CG30259, mmm,
CG13074, Dic61B, robl, SdicA, CG1571, CG12836, CG13930
